# protochlorophyllide reductase activity

Organism: Arabidopsis thaliana
Source: Gene Ontology annotations
Aspect: molecular function
Evidence codes: IBA biological aspect of ancestor; IDA direct assay; IEA electronic annotation; IMP mutant phenotype; NAS non-traceable author statement; TAS traceable author statement

Catalysis of the reaction: chlorophyllide a + NADP+ = protochlorophyllide + NADPH + H+.

Genes annotated directly (3):
- PORA (protochlorophyllide oxidoreductase A): enables, NAS PMID:15632054; IMP PMID:22278767; TAS PMID:7659751; IEA; 1 more
- POR C (protochlorophyllide oxidoreductase C): enables, IDA PMID:11785941; IEA; IBA
- PORB (protochlorophyllide oxidoreductase B): enables, TAS PMID:1714319; TAS PMID:7659751; IEA; IBA

Identifier: GO:0016630
Parent terms: is a oxidoreductase activity, acting on the CH-CH group of donors, NAD or NADP as acceptor
